Phenotype: regulation of locomotor rhythm
Species: Danio rerio
Database: ZFIN single-gene phenotypes, by affected structure or process
Description: Any process that modulates the frequency, rate or extent of locomotor rhythm.
Identifier: GO:1904059
Parent terms: is a regulation of circadian rhythm; is a regulation of behavior
Regulates: regulates locomotor rhythm
Aspect: biological process

Genes whose perturbation gives this phenotype (2):
- atp7a (ATPase copper transporting alpha): (process quality) atp7a<gw71/gw71> ZDB-PUB-180606-2
- scn1lab (sodium channel, voltage-gated, type I like, alpha b): (disrupted) scn1lab<s552/s552> ZDB-PUB-170817-5
